# H3K4me1_G1E-ER4_mm9_2 (part 1 of 3)

Organism: Mus musculus (genes given as human orthologs)
Source: Harmonizome dataset ENCODE Histone Modification Site Profiles
Set type: histone modification site profile
Association: gene-histone modification site profile associations by modification of histone near gene in cell line
Measurement: histone DNA-binding by ChIP-seq

Genes (7776):
A3GALT2, A4GNT, AAAS, AACS, AAGAB, AAMDC, AANAT, AAR2, AARD, AARS2, AARSD1, AASDH, AATF, ABCA1, ABCA17P, ABCA3, ABCB7, ABCB8, ABCC10, ABCC2, ABCC4, ABCC5, ABCC6, ABCD1, ABCD3,
ABCD4, ABCE1, ABCF1, ABCF2, ABCF3, ABCG2, ABCG4, ABHD1, ABHD10, ABHD11, ABHD12B, ABHD14A, ABHD14B, ABHD15, ABHD16B, ABHD17A, ABHD17B, ABHD17C, ABHD18, ABHD3, ABHD4, ABHD8, ABI1, ABI2, ABL1,
ABL2, ABRACL, ABRAXAS1, ABTB1, ACAA1, ACAA2, ACACA, ACAD10, ACAD11, ACAD8, ACAD9, ACADM, ACADS, ACADSB, ACAP1, ACAP2, ACAP3, ACAT2, ACBD5, ACBD6, ACBD7, ACCS, ACD, ACER2, ACER3,
ACHE, ACIN1, ACLY, ACMSD, ACOD1, ACOT11, ACOT7, ACOT8, ACOX3, ACP1, ACP2, ACP5, ACP6, ACP7, ACSL1, ACSL4, ACSL5, ACSM2A, ACSM4, ACSM5, ACSS1, ACSS2, ACTG1, ACTL6A, ACTL9,
ACTR10, ACTR1B, ACTR2, ACTR5, ACTR6, ACTR8, ACVR2A, ACVR2B, ACY1, ACY3, ACYP1, ACYP2, ADA, ADAM17, ADAM1B, ADAM2, ADAM21, ADAM9, ADAMTS13, ADAMTS4, ADAMTS6, ADAMTSL1, ADAMTSL5, ADAP2, ADAR,
ADAT1, ADAT2, ADAT3, ADCK1, ADCK2, ADCK5, ADCY9, ADD3, ADGRE5, ADGRF3, ADGRG3, ADGRG5, ADGRL1, ADH5, ADHFE1, ADI1, ADIPOR1, ADISSP, ADM2, ADNP2, ADO, ADPRHL1, ADPRM, ADPRS, ADRA2A,
ADRB2, ADRM1, ADSL, ADSS1, ADSS2, AEN, AFF3, AFG1L, AFG3L1P, AFG3L2, AFTPH, AGAP2, AGER, AGK, AGL, AGMO, AGO1, AGO2, AGO3, AGPAT1, AGPAT3, AGPAT4, AGRN, AGRP, AGTPBP1,
AGTRAP, AHCY, AHCYL1, AHCYL2, AHI1, AHNAK, AHSA1, AHSA2P, AHSG, AIF1, AIFM1, AIFM2, AIFM3, AIP, AIRIM, AIRN, AJUBA, AK1, AK2, AK7, AKAP1, AKAP11, AKAP9, AKIP1, AKIRIN1,
AKIRIN2, AKNAD1, AKR1B1, AKR1B10, AKR1C3, AKR1E2, AKR7A2, AKT1, AKT1S1, AKT2, AKTIP, ALAS1, ALAS2, ALDH16A1, ALDH18A1, ALDH1A1, ALDH2, ALDH3A2, ALDH3B2, ALDH4A1, ALDH7A1, ALDH8A1, ALDH9A1, ALDOA, ALDOC,
ALG1, ALG10B, ALG12, ALG13, ALG14, ALG2, ALG3, ALG5, ALG6, ALG8, ALG9, ALKBH2, ALKBH4, ALKBH6, ALKBH7, ALKBH8, ALMS1, ALOX12B, ALOX5AP, ALOXE3, ALPI, ALPK1, ALPK3, ALS2, AMACR,
AMDHD2, AMER1, AMFR, AMH, AMIGO1, AMIGO3, AMMECR1L, AMN1, AMPH, AMT, AMZ2, ANAPC1, ANAPC10, ANAPC15, ANAPC2, ANAPC4, ANAPC7, ANG, ANGEL1, ANGPT1, ANGPT2, ANGPTL6, ANKH, ANKLE1, ANKLE2,
ANKMY1, ANKMY2, ANKRA2, ANKRD10, ANKRD13A, ANKRD13C, ANKRD13D, ANKRD17, ANKRD2, ANKRD23, ANKRD24, ANKRD26, ANKRD28, ANKRD33B, ANKRD34A, ANKRD35, ANKRD36, ANKRD39, ANKRD42, ANKRD46, ANKRD49, ANKRD52, ANKRD55, ANKRD6, ANKRD9,
ANKS1A, ANKS1B, ANKS3, ANLN, ANO10, ANO3, ANO7, ANO8, ANP32A, ANP32E, ANTKMT, ANXA2, ANXA3, ANXA5, ANXA7, ANXA9, AOX1, AP1B1, AP1G1, AP1G2, AP1M1, AP1M2, AP1S1, AP1S2, AP2A1,
AP2B1, AP2M1, AP2S1, AP3B1, AP3D1, AP3M2, AP3S2, AP4E1, AP4M1, AP4S1, AP5B1, AP5Z1, APAF1, APBA1, APBA3, APBB1, APBB3, APC, APEX1, APEX2, APH1A, APH1B, API5, APMAP, APOA2,
APOBEC1, APOBEC2, APOBEC3B, APOBR, APOC2, APOC3, APOF, APOL2, APOLD1, APOO, APOOL, APPBP2, APPL1, APPL2, AQP1, AQP3, AQP7, AQP8, AQR, ARAF, ARAP1, ARAP3, ARB2A, ARCN1, ARF1,
ARF3, ARF4, ARF5, ARF6, ARFGAP1, ARFGAP2, ARFGAP3, ARFGEF1, ARFGEF2, ARFIP2, ARG2, ARHGAP1, ARHGAP10, ARHGAP11A, ARHGAP12, ARHGAP15, ARHGAP17, ARHGAP19, ARHGAP23, ARHGAP25, ARHGAP27, ARHGAP30, ARHGAP33, ARHGAP39, ARHGAP4,
ARHGAP45, ARHGAP9, ARHGDIA, ARHGDIG, ARHGEF1, ARHGEF11, ARHGEF15, ARHGEF18, ARHGEF2, ARHGEF25, ARHGEF33, ARHGEF39, ARHGEF4, ARHGEF40, ARHGEF6, ARID1B, ARID3A, ARID3B, ARID5A, ARIH1, ARIH2, ARK2N, ARL1, ARL10, ARL13B,
ARL16, ARL2, ARL2BP, ARL3, ARL4A, ARL5A, ARL5C, ARL6, ARL6IP4, ARL8A, ARL8B, ARMC1, ARMC10, ARMC5, ARMC6, ARMC7, ARMC8, ARMCX2, ARMCX4, ARMCX5, ARMH1, ARMH3, ARNT, ARPC1B, ARPC2,
ARPC4, ARPC5, ARPC5L, ARPP19, ARRB2, ARRDC1, ARRDC2, ARRDC3, ARSA, ARSK, ART1, ARTN, ARV1, AS3MT, ASAH1, ASAH2, ASAP3, ASB1, ASB14, ASB15, ASB16, ASB3, ASB4, ASB5, ASB6,
ASB7, ASCC1, ASCC2, ASCL4, ASCL5, ASF1A, ASF1B, ASGR1, ASH1L, ASH2L, ASL, ASNS, ASPA, ASPHD1, ASPM, ASPSCR1, ASRGL1, ASTE1, ASTL, ATAD2, ATAD2B, ATAD3A, ATAD5, ATAT1, ATCAY,
ATE1, ATF1, ATF4, ATF6, ATF6B, ATF7, ATF7IP, ATG101, ATG13, ATG14, ATG16L1, ATG16L2, ATG2A, ATG5, ATG7, ATG9B, ATIC, ATL1, ATL3, ATM, ATMIN, ATN1, ATOSB, ATOX1, ATP10D,
ATP11C, ATP13A1, ATP13A2, ATP13A3, ATP1A1, ATP1B3, ATP23, ATP2A2, ATP4A, ATP5F1A, ATP5F1B, ATP5F1D, ATP5F1E, ATP5IF1, ATP5MC1, ATP5MC3, ATP5ME, ATP5MF, ATP5MG, ATP5MJ, ATP5PB, ATP5PO, ATP6AP1, ATP6AP2, ATP6V0A1,
ATP6V0A2, ATP6V0B, ATP6V0D1, ATP6V0E1, ATP6V1B2, ATP6V1C1, ATP6V1G1, ATP6V1G2, ATP7A, ATP8A1, ATP8B3, ATP9B, ATPAF1, ATPSCKMT, ATR, ATRIP, ATRN, ATRNL1, ATRX, ATXN1L, ATXN2, ATXN7, ATXN7L1, ATXN7L2, ATXN7L3B,
AUH, AURKAIP1, AURKB, AVEN, AVIL, AVPI1, AVPR1B, AXIN1, AZIN1, B3GALT2, B3GALT4, B3GAT3, B3GNT1, B3GNT2, B3GNT3, B3GNT4, B3GNT8, B3GNT9, B4GALNT1, B4GALT1, B4GALT7, B9D1, BAAT, BABAM1, BABAM2,
BACC1, BACE1, BACH1, BAD, BAG1, BAG2, BAG5, BAG6, BAIAP2, BAK1, BAMBI, BANF1, BATF2, BAX, BAZ1A, BBC3, BBLN, BBOF1, BBS1, BBS10, BBS12, BBS2, BBS7, BBS9, BBX,
BCAM, BCAP29, BCAS2, BCCIP, BCDIN3D, BCKDHA, BCKDK, BCL10, BCL2A1, BCL2L15, BCL2L2, BCL3, BCL7A, BCL7B, BCL7C, BCL9, BCL9L, BCLAF1, BCLAF3, BCO1, BCORL1, BCS1L, BDH2, BDP1, BECN1,
BEST1, BET1, BET1L, BEX3, BFAR, BGLAP, BHLHA15, BICD1, BICRAL, BID, BIK, BIN2, BIN3, BIRC3, BIRC6, BKGD, BLCAP, BLMH, BLOC1S1, BLOC1S2, BLOC1S5, BLTP1, BLTP2, BLTP3A, BLTP3B,
BLVRA, BLZF1, BMAL1, BMP5, BMS1, BNIP2, BNIP3, BNIP3L, BOD1, BOD1L1, BOLA1, BOLA2, BOLA3, BOP1, BORCS5, BORCS6, BORCS7, BORCS8, BPHL, BPNT1, BPTF, BRAP, BRAT1, BRCA2, BRD1,
BRD2, BRD3, BRD4, BRD7, BRD9, BRF1, BRF2, BRI3BP, BRICD5, BRIP1, BRK1, BRME1, BRMS1, BRMS1L, BRPF3, BRSK1, BRWD1, BSDC1, BSG, BSPRY, BST2, BTAF1, BTBD1, BTBD10, BTBD19,
BTBD2, BTBD6, BTBD7, BTBD8, BTBD9, BTC, BTD, BTF3L4, BTG3, BTG4, BTK, BTN2A2, BTNL10P, BTRC, BUB1, BUB1B, BUB3, BUD13, BUD23, BZW2, C10orf88, C11orf24, C11orf58, C11orf68, C11orf71,
C11orf86, C11orf91, C12orf43, C12orf57, C12orf71, C14orf93, C15orf40, C15orf61, C15orf62, C16orf46, C16orf86, C16orf90, C17orf100, C17orf107, C17orf58, C17orf67, C17orf75, C17orf78, C18ORF21, C18orf32, C18orf54, C19orf25, C19orf38, C19orf44, C19orf47,
C19orf53, C19orf67, C19orf81, C1D, C1GALT1, C1GALT1C1, C1orf105, C1orf116, C1orf146, C1orf159, C1orf174, C1orf198, C1orf35, C1orf50, C1orf52, C1orf53, C1orf54, C1QBP, C1QTNF12, C1QTNF4, C1R, C1RL, C1S, C20orf173, C22orf23,
C2CD2, C2CD2L, C2CD3, C2CD4A, C2CD5, C2orf42, C2orf68, C2orf69, C2orf72, C2orf80, C2orf81, C3, C3AR1, C3orf18, C3orf38, C3orf62, C4orf33, C4orf46, C5orf15, C5orf63, C6orf120, C6orf136, C6orf141, C6orf47, C6orf62,
C6orf89, C7, C7orf25, C7orf57, C8G, C8orf48, C8orf76, C8orf82, C9orf40, C9orf43, C9orf78, C9orf85, CA12, CA13, CA14, CAAP1, CAB39, CAB39L, CABP1, CABP2, CACFD1, CACNA1D, CACNB1, CACTIN, CACUL1,
CACYBP, CAD, CADM4, CAGE1, CALCOCO1, CALHM2, CALM1, CALM3, CALR, CALR3, CALU, CAMK1D, CAMK2G, CAMK2N2, CAMKK1, CAMKK2, CAMKMT, CAMLG, CAMSAP1, CAMSAP3, CAMTA1, CAMTA2, CAND1, CAND2, CANT1,
CANX, CAP1, CAPG, CAPN10, CAPN11, CAPN5, CAPN7, CAPNS1, CAPRIN1, CAPZA2, CARD19, CARD6, CARF, CARM1, CARMIL3, CARNMT1, CARNS1, CARS1, CARS2, CASC3, CASKIN2, CASP2, CASP6, CASP8, CASP9,
CASR, CASS4, CAST, CASTOR1, CAT, CATSPER1, CATSPER2, CATSPERD, CATSPERG, CATSPERT, CATSPERZ, CBARP, CBFA2T2, CBFA2T3, CBL, CBLB, CBLL1, CBLN3, CBR1, CBR4, CBX1, CBX7, CBY1, CC2D1A, CC2D1B,
CCAR2, CCDC102A, CCDC112, CCDC120, CCDC124, CCDC126, CCDC127, CCDC134, CCDC137, CCDC138, CCDC142, CCDC146, CCDC148, CCDC15, CCDC150, CCDC167, CCDC17, CCDC171, CCDC174, CCDC177, CCDC18, CCDC181, CCDC191, CCDC22, CCDC24,
CCDC25, CCDC28A, CCDC28B, CCDC32, CCDC34, CCDC39, CCDC43, CCDC50, CCDC51, CCDC57, CCDC6, CCDC61, CCDC62, CCDC63, CCDC66, CCDC68, CCDC70, CCDC71, CCDC74A, CCDC77, CCDC78, CCDC8, CCDC80, CCDC81, CCDC83,
CCDC85B, CCDC87, CCDC88A, CCDC88B, CCDC89, CCDC9, CCDC91, CCDC92, CCDC93, CCDC9B, CCHCR1, CCM2, CCNA2, CCNB1, CCNB2, CCNC, CCND2, CCND3, CCNDBP1, CCNE1, CCNG1, CCNH, CCNI, CCNK, CCNL1,
CCNQP1, CCNY, CCNYL1, CCP110, CCPG1, CCR1, CCR2, CCR3, CCR5, CCR8, CCRL2, CCS, CCSAP, CCSER2, CCT3, CCT4, CCT5, CCT6A, CCT6B, CCT7, CD160, CD164, CD180, CD200R1L, CD226,
CD247, CD248, CD276, CD2AP, CD2BP2, CD302, CD320, CD36, CD37, CD3G, CD46, CD52, CD55, CD59, CD68, CD7, CD72, CD74, CD80, CD81, CD99L2, CDADC1, CDC123, CDC16, CDC20,
CDC25A, CDC25B, CDC27, CDC34, CDC37L1, CDC40, CDC42, CDC42BPG, CDC42EP2, CDC42EP4, CDC42EP5, CDC42SE1, CDC42SE2, CDC50A, CDC5L, CDC7, CDCA5, CDCA7L, CDCA8, CDH10, CDH15, CDH24, CDHR1, CDHR5, CDIP1,
CDIPT, CDK10, CDK11B, CDK13, CDK15, CDK16, CDK17, CDK19, CDK2, CDK20, CDK2AP2, CDK4, CDK5, CDK5R1, CDK5RAP1, CDK5RAP2, CDK5RAP3, CDK7, CDK9, CDKL1, CDKL2, CDKL4, CDKL5, CDKN1A, CDKN2AIP,
CDKN3, CDNF, CDPF1, CDS2, CDV3, CEACAM18, CEACAM3, CEBPB, CEBPZ, CELA1, CELF1, CELF3, CELF5, CEMIP2, CENATAC, CENPA, CENPB, CENPC, CENPE, CENPF, CENPI, CENPL, CENPM, CENPN, CENPO,
CENPP, CENPS, CENPT, CENPU, CENPV, CENPW, CEP104, CEP120, CEP126, CEP131, CEP135, CEP152, CEP162, CEP164, CEP170, CEP19, CEP192, CEP20, CEP250, CEP290, CEP295, CEP350, CEP41, CEP44, CEP55,
CEP57L1, CEP68, CEP70, CEP76, CEP78, CEP83, CEP85, CEP95, CEP97, CERCAM, CERS5, CERS6, CERT1, CETN3, CFAP100, CFAP119, CFAP126, CFAP161, CFAP184, CFAP206, CFAP210, CFAP276, CFAP298, CFAP300, CFAP36,
CFAP410, CFAP418, CFAP44, CFAP45, CFAP53, CFAP57, CFAP68, CFAP70, CFAP77, CFAP96, CFAP97, CFC1, CFDP1, CFI, CFL2, CGA, CGN, CGRRF1, CHAC2, CHAF1A, CHAF1B, CHAMP1, CHCHD1, CHCHD10, CHCHD2,
CHCHD4, CHCHD5, CHCHD6, CHCT1, CHD1L, CHD4, CHD6, CHD8, CHD9, CHEK1, CHEK2, CHERP, CHFR, CHID1, CHIT1, CHKA, CHKB, CHLSN, CHMP2A, CHMP2B, CHMP3, CHMP4B, CHMP5, CHMP6, CHMP7,
CHORDC1, CHP1, CHPF2, CHRAC1, CHRM1, CHRM5, CHRNA2, CHRNB1, CHRNG, CHST11, CHST14, CHTF18, CHTOP, CHUK, CHURC1, CIAO1, CIAO2A, CIAO2B, CIAO3, CIAPIN1, CIB2, CIBAR2, CILP, CIMAP1A, CIMAP2,
CIMIP2A, CIMIP6, CIP2A, CIPC, CIRBP, CIROZ, CIRSR, CISD1, CISD3, CISH, CIT, CKAP2, CKAP2L, CKLF, CKS2, CLASP1, CLASP2, CLASRP, CLBA1, CLCA1, CLCA2, CLCA4, CLCC1, CLCN4, CLCN5,
CLCN6, CLCN7, CLDN10, CLDN11, CLDN12, CLDN14, CLDN19, CLDN25, CLDN3, CLDN4, CLDN6, CLDND2, CLEC10A, CLEC16A, CLEC18A, CLEC4D, CLEC4E, CLHC1, CLIC1, CLINT1, CLIP1, CLK2, CLK3, CLK4, CLN3,
CLN5, CLNS1A, CLOCK, CLPB, CLPP, CLPTM1, CLPTM1L, CLPX, CLSPN, CLSTN3, CLTA, CLTB, CLTRN, CLUH, CLYBL, CMA1, CMBL, CMC1, CMC2, CMIP, CMPK1, CMSS1, CMTM1, CMTM5, CMTR2,
CNBD2, CNEP1R1, CNIH1, CNIH2, CNKSR1, CNN1, CNN2, CNNM1, CNNM2, CNNM3, CNNM4, CNOT1, CNOT10, CNOT11, CNOT12, CNOT4, CNOT7, CNOT8, CNP, CNPY2, CNPY3, CNPY4, CNR2, CNTD1, CNTROB,
COA3, COA4, COA6, COA7, COA8, COG1, COG2, COG3, COG5, COG6, COG7, COIL, COL10A1, COL12A1, COL17A1, COL1A1, COL4A3, COL4A4, COL9A2, COL9A3, COLGALT1, COMMD10, COMMD2, COMMD3, COMMD4,
COMMD5, COMMD6, COMMD7, COMMD8, COMMD9, COP1, COPB1, COPB2, COPE, COPG1, COPG2, COPRS, COPS3, COPS4, COPS5, COPS6, COPS7A, COPS7B, COPS9, COPZ1, COQ10A, COQ10B, COQ2, COQ3, COQ4,
COQ6, COQ7, COQ8A, COQ8B, CORO1B, CORO2A, CORO7, COTL1, COX10, COX11, COX14, COX15, COX18, COX19, COX5B, COX6A1, COX6B1, COX6C, COX7A1, COX7A2, COX7A2L, COX8A, COXFA4, CPA1, CPA2,
CPA3, CPD, CPEB2, CPLANE1, CPLANE2, CPNE7, CPPED1, CPQ, CPSF1, CPSF3, CPSF4, CPSF6, CPT1A, CPT1B, CPT1C, CPTP, CPXM1, CR1L, CR2, CRABP2, CRADD, CRAT, CRB1, CRB3, CRBN,
CRCP, CREB3L1, CREB3L4, CREBL2, CREBZF, CREG1, CRELD1, CRELD2, CREM, CRIP1, CRIP2, CRIPT, CRISP2, CRK, CRKL, CRLS1, CRNKL1, CROCC, CROT, CRPPA, CRTAP, CRTC2, CRTC3, CRY2, CRYAB,
CRYBA4, CRYBB1, CRYGA, CRYGN, CRYL1, CRYZ, CSAD, CSDE1, CSE1L, CSGALNACT2, CSNK1G1, CSNK1G3, CSNK2A2, CSPP1, CSRP3, CST3, CST6, CST7, CSTA, CSTB, CSTF1, CSTF2T, CSTL1, CTBS, CTC1,
CTDP1, CTDSP1, CTDSP2, CTDSPL2, CTF1, CTNNA1, CTNNB1, CTNNBL1, CTNND1, CTNS, CTPS1, CTPS2, CTR9, CTRL, CTSC, CTSK, CTSO, CTSS, CTSZ, CTTN, CTU1, CTU2, CTXN1, CUEDC1, CUEDC2,
CUL1, CUL3, CUL4B, CUL5, CUL7, CUL9, CUTA, CUTC, CWC15, CWC22, CWC27, CWF19L1, CWF19L2, CXCL10, CXCL2, CXCL3, CXCL5, CXCL9, CXCR1, CXXC1, CXXC5, CYB561A3, CYB561D2, CYB5A, CYB5B,
CYB5D1, CYB5R1, CYB5R3, CYB5R4, CYB5R5, CYBA, CYC1, CYFIP1, CYGB, CYLD, CYP1A1, CYP20A1, CYP27A1, CYP2B6, CYP2W1, CYP4F3, CYP4X1, CYP51A1, CYREN, CYRIB, CYSTM1, CYTH1, CYTH2, CZIB, D2HGDH,
DACT3, DAD1, DAG1, DAGLB, DALRD3, DANCR, DAO, DAPK2, DAPK3, DARS2, DAXX, DAZAP2, DBI, DBN1, DBNDD1, DBNDD2, DBNL, DBP, DBR1, DBT, DCAF1, DCAF10, DCAF12, DCAF13, DCAF15,
DCAF5, DCAF7, DCAF8, DCAKD, DCBLD2, DCK, DCLRE1C, DCP1A, DCP1B, DCP2, DCPH1, DCPS, DCTN1, DCTN3, DCTN4, DCTN5, DCTN6, DCTPP1, DCUN1D1, DCUN1D4, DCXR, DDA1, DDB2, DDHD1, DDHD2,
DDI2, DDIT3, DDIT4, DDN, DDOST, DDR1, DDRGK1, DDT, DDX1, DDX10, DDX11, DDX18, DDX19A, DDX19B, DDX20, DDX23, DDX25, DDX27, DDX28, DDX39A, DDX39B, DDX41, DDX46, DDX47, DDX49,
DDX50, DDX51, DDX52, DDX54, DDX55, DDX56, DDX59, DECR2, DEDD2, DEF8, DENND10, DENND1A, DENND1C, DENND2B, DENND2C, DENND4A, DENND4B, DENND5A, DENND6A, DENND6B, DENR, DEPDC1, DEPDC1B, DEPDC5, DEPDC7,
DEPTOR, DERA, DERL2, DERL3, DESI2, DEXI, DFFA, DFFB, DGAT1, DGCR2, DGCR8, DGKA, DGKE, DGKQ, DGKZ, DGLUCY, DGUOK, DHCR7, DHDDS, DHDH, DHFR, DHH, DHODH, DHPS, DHRS11,
DHRS13, DHRS3, DHRS4, DHRS7, DHRS7B, DHX15, DHX16, DHX29, DHX32, DHX33, DHX34, DHX35, DHX36, DHX37, DHX38, DHX40, DHX57, DHX58, DHX8, DHX9, DIABLO, DIAPH1, DIAPH3, DICER1, DIMT1,
DIO1, DIO2, DIP2B, DIS3L, DISP2, DKK4, DKKL1, DLAT, DLD, DLG1, DLG4, DLGAP5, DLL3, DLL4, DLST, DMAC1, DMAC2L, DMAP1, DMPK, DMTF1, DMTN, DMWD, DMXL1, DNA2, DNAAF10,
DNAAF3, DNAAF4, DNAAF5, DNAAF9, DNAH1, DNAH2, DNAH8, DNAI1, DNAI4, DNAI7, DNAJA1, DNAJB13, DNAJB14, DNAJB3P, DNAJB5, DNAJB6, DNAJB7, DNAJB8, DNAJB9, DNAJC1, DNAJC10, DNAJC11, DNAJC13, DNAJC14, DNAJC16,
DNAJC17, DNAJC18, DNAJC19, DNAJC21, DNAJC24, DNAJC25, DNAJC27, DNAJC28, DNAJC3, DNAJC30, DNAJC4, DNAJC5, DNAJC5G, DNAJC7, DNAJC8, DNAJC9, DNAL4, DNALI1, DNASE1L1, DNASE2, DNASE2B, DNLZ, DNM1, DNM1L, DNM2,
DNM3OS, DNMT3B, DNPH1, DOCK2, DOCK4, DOCK6, DOCK9, DOHH, DOK2, DOK3, DOK4, DOLK, DOLPP1, DONSON, DOP1A, DORIP1, DPAGT1, DPCD, DPEP2, DPF3, DPH1, DPH2, DPH3, DPH5, DPH6,
DPH7, DPM2, DPM3, DPP3, DPP7, DPP8, DPP9, DPPA4, DPY19L1, DPY19L3, DPY19L4, DPY30, DPYSL2, DQX1, DRAP1, DRC1, DRC10, DRC12, DRC2, DRC3, DRC4, DRC9, DRD4, DRG2, DSCC1,
DSCR8, DSTYK, DTD1, DTNBP1, DTWD1, DTWD2, DTX2, DTX3L, DTYMK, DUS1L, DUS2, DUS3L, DUS4L, DUSP12, DUSP13B, DUSP16, DUSP19, DUSP2, DUSP28, DUSP7, DUSP8, DUT, DVL1, DVL2, DXO,
DYM, DYNC1H1, DYNC1LI2, DYNC2I2, DYNLL1, DYNLRB1, DYNLT1, DYNLT2, DYNLT2B, DYNLT4, DYRK1B, DYRK2, DZANK1, E2F2, E2F3, E2F4, E2F6, E2F7, E4F1, EAF1, EAF2, EARS2, EBAG9, EBF1, EBNA1BP2,
EBP, EBPL, ECD, ECE2, ECHDC1, ECHS1, ECI1, ECI2, ECM1, ECSIT, ECT2, ECT2L, EDC3, EDC4, EDDM3B, EDEM1, EDEM2, EDF1, EDNRA, EDRF1, EEA1, EEF1A1, EEF1AKMT1, EEF1AKMT2, EEF1AKMT3,
EEF1D, EEF1G, EEF2KMT, EEFSEC, EEIG1, EFCAB11, EFCAB12, EFCAB14, EFCAB3, EFCAB7, EFCAB8, EFEMP2, EFHD2, EFL1, EFNA1, EFNA4, EFNB2, EFNB3, EFR3A, EFS, EFTUD2, EGFL7, EGLN1, EGR2, EHBP1,
EHBP1L1, EHD2, EHD4, EHF, EHMT1, EHMT2, EI24, EID2, EID2B, EID3, EIF1, EIF1AD, EIF1B, EIF2A, EIF2AK1, EIF2AK2, EIF2AK3, EIF2B1, EIF2B2, EIF2B4, EIF2B5, EIF2D, EIF2S2, EIF3B, EIF3C,
EIF3E, EIF3G, EIF3H, EIF3I, EIF3J, EIF3K, EIF3L, EIF3M, EIF4A2, EIF4A3, EIF4E, EIF4E2, EIF4EBP1, EIF4EBP3, EIF4G1, EIF4G3, EIF4H, EIF5A, EIF5A2, EIF6, EIPR1, ELAC1, ELAC2, ELAPOR1, ELF3,
ELF4, ELK1, ELL2, ELL3, ELMO2, ELMOD2, ELMOD3, ELOA, ELOB, ELOC, ELOF1, ELOVL3, ELOVL5, ELOVL6, ELOVL7, ELP1, ELP2, ELP3, ELP4, ELP5, ELP6, EMC1, EMC10, EMC3, EMC4,
EMC6, EMC7, EMC9, EME1, EME2, EMILIN1, EML2, EML3, EML4, EML5, EMP3, EMSY, ENDOD1, ENDOG, ENDOV, ENG, ENHO, ENKD1, ENKUR, ENO2, ENO3, ENO4, ENSA, ENTPD4, ENTPD5,
ENTPD6, ENTPD7, ENTR1, ENTREP3, EOGT, EPB41L5, EPB42, EPC1, EPC2, EPG5, EPHB6, EPHX2, EPHX3, EPM2A, EPM2AIP1, EPN2, EPOR, EPS15, EPS15L1, EPS8L1, ERAL1, ERAP1, ERAS, ERBIN, ERCC1,
ERCC2, ERCC3, ERCC4, ERCC5, ERCC6, ERCC6L, ERCC6L2, ERF, ERG, ERG28, ERGIC3, ERI2, ERI3, ERICH1, ERICH4, ERLEC1, ERLIN1, ERLIN2, ERMARD, ERMP1, ERN1, ERO1B, ERP27, ERP44, ERV3-1,
ERVFRD-1, ESCO2, ESD, ESF1, ESPL1, ESRP2, ESS2, ESYT1, ETAA1, ETF1, ETFA, ETFB, ETFDH, ETFRF1, ETS2, ETV2, ETV5, ETV6, EVI2A, EVI2B, EVI5, EVI5L, EXD1, EXD2, EXO5,
EXOC1, EXOC2, EXOC3, EXOC3L1, EXOC3L4, EXOC4, EXOC6, EXOC6B, EXOC7, EXOG, EXOSC1, EXOSC10, EXOSC2, EXOSC3, EXOSC5, EXOSC6, EXOSC8, EXOSC9, EXT1, EXT2, EXTL1, EXTL2, EYA3, EZH1, F11R,
F13B, F2, F2R, F2RL2, F8, FAABTP, FAAH, FAAP100, FAAP20, FAAP24, FABP1, FABP12, FABP4, FABP7, FADD, FADS1, FAF2, FAH, FAHD2A, FAIM, FAM110A, FAM114A2, FAM117B, FAM120B, FAM120C,
FAM124B, FAM13B, FAM149B1, FAM151A, FAM156A, FAM161B, FAM163A, FAM167B, FAM168A, FAM168B, FAM169A, FAM174A, FAM174C, FAM185A, FAM187A, FAM193A, FAM193B, FAM199X, FAM204A, FAM216A, FAM219A, FAM219B, FAM220A, FAM221A, FAM221B,
FAM227A, FAM32A, FAM3A, FAM3C, FAM50A, FAM50B, FAM53B, FAM53C, FAM76A, FAM89B, FAM8A1, FAN1, FANCA, FANCC, FANCD2, FANCE, FANCG, FANCI, FANCL, FANCM, FANK1, FAR1, FARP2, FARSA, FARSB,
FASN, FASTK, FASTKD1, FASTKD2, FASTKD5, FBF1, FBH1, FBL, FBRS, FBRSL1, FBXL12, FBXL13, FBXL15, FBXL17, FBXL18, FBXL22, FBXL4, FBXL5, FBXL8, FBXL9P, FBXO10, FBXO16, FBXO2, FBXO22, FBXO25,
FBXO28, FBXO3, FBXO30, FBXO31, FBXO34, FBXO38, FBXO4, FBXO42, FBXO43, FBXO44, FBXO46, FBXO47, FBXO48, FBXO5, FBXO6, FBXO7, FBXW2, FBXW5, FBXW9, FCAMR, FCER1A, FCER1G, FCGBP, FCGR1A, FCGR2A,
FCGR2B, FCGRT, FCHO1, FCHO2, FCHSD1, FCHSD2, FCN1, FCRLA, FCSK, FDFT1, FDPS, FDX1, FDX2, FDXACB1, FDXR, FEM1A, FEN1, FER, FER1L4, FERMT2, FERMT3, FERRY3, FES, FETUB, FEZ2,
FFAR1, FGD2, FGD6, FGF10, FGF11, FGF19, FGF3, FGF7, FGFR3, FGFRL1, FGL2, FHDC1, FHIP1B, FHIP2B, FHL2, FHL3, FIBCD1, FIBP, FICD, FIG4, FIGLA, FIMP1, FIP1L1, FIRRM, FIS1,
FITM1, FITM2, FKBP11, FKBP14, FKBP1B, FKBP3, FKBP4, FKBP5, FKBP7, FKBPL, FKRP, FKTN, FLAD1, FLCN, FLI1, FLII, FLJ22184, FLNA, FLNB, FLOT2, FLT3LG, FLYWCH1, FMC1, FMO5, FMOD,
FMR1, FN3K, FN3KRP, FNBP1, FNBP4, FNDC11, FNDC8, FNIP1, FNIP2, FNTA, FNTB, FOCAD, FOLR1, FOLR2, FOS, FOSB, FOSL1, FOXA1, FOXJ2, FOXJ3, FOXK1, FOXK2, FOXM1, FOXN2, FOXP4,
FOXRED1, FPGS, FPGT, FRA10AC1, FREM3, FRG1, FRMD6, FRMD7, FRMD8, FRRS1, FRS3, FSCN3, FSD2, FTL, FTO, FTSJ1, FUBP3, FUCA1, FUNDC2, FURIN, FUS, FUT2BP, FUT7, FUT8, FXR2,
FYCO1, FYN, FYRD1, FYTTD1, FZD9, G3BP1, G3BP2, G6PC3, G6PD, GAA, GAB1, GABARAP, GABARAPL1, GABARAPL2, GABBR1, GABRR3, GADD45A, GADD45B, GAK, GAL3ST1, GAL3ST2, GAL3ST3, GALC, GALE, GALK1,
GALM, GALNS, GALNT10, GALT, GAMT, GAN, GANC, GAPVD1, GAR1, GAREM1, GARIN2, GARIN5A, GARRE1, GARS1, GAS2, GASK1B, GATA2, GATA3, GATAD2A, GATB, GATD1, GBA1, GBA2, GBE1, GBF1,
GBP3, GBX1, GCA, GCC1, GCDH, GCFC2, GCG, GCH1, GCHFR, GCK, GCLC, GCNT1, GCNT3, GCSH, GDA, GDAP2, GDE1, GDF11, GDF15, GDF3, GDF9, GDI1, GDPD1, GDPD3, GDPD5,
GEMIN2, GEMIN4, GEMIN5, GEMIN6, GEMIN7, GEMIN8, GET1, GET3, GFER, GFM1, GFM2, GFOD2, GFPT1, GFUS, GGA1, GGACT, GGCT, GGCX, GGN, GGNBP1, GGT6, GGT7, GGTA1P, GHDC, GHITM,
GHRL, GIGYF2, GINM1, GINS3, GINS4, GIPC1, GIPC3, GIPR, GIT1, GIT2, GJA5, GJB1, GJC2, GK5, GLB1, GLCE, GLE1, GLI1, GLIPR1, GLIPR2, GLMN, GLMP, GLOD4, GLOD5, GLRX2,
GLS, GLS2, GLT8D1, GLT8D2, GLTP, GLTPD2, GLUD1, GLUL, GLYAT, GLYCTK, GMCL1, GMDS, GMEB1, GMEB2, GMFB, GMFG, GMIP, GMNN, GMPPA, GMPPB, GMPS, GNA11, GNA12, GNA14, GNA15,
GNAI2, GNAT1, GNAT3, GNB1L, GNB2, GNB3, GNB4, GNG10, GNG13, GNG2, GNG7, GNG8, GNL1, GNL2, GNL3L, GNPDA1, GNPNAT1, GNPTAB, GNPTG, GNS, GOLGA1, GOLGA2, GOLGA4, GOLGA5, GOLGA7,
GOLGB1, GOLM2, GOLPH3L, GOLT1B, GON4L, GOPC, GORAB, GORASP1, GORASP2, GOSR1, GOSR2, GOT1, GOT2, GP1BA, GP5, GP9, GPAA1, GPALPP1, GPAM, GPAT4, GPATCH1, GPATCH11, GPATCH2, GPATCH2L, GPATCH3,
GPATCH4, GPATCH8, GPBAR1, GPBP1, GPC4, GPCPD1, GPD1, GPD2, GPHA2, GPHN, GPN1, GPN2, GPN3, GPR107, GPR132, GPR137, GPR155, GPR179, GPR180, GPR19, GPR21, GPR22, GPR3, GPR4, GPR52
